# PHL1 (AT5G29000) (part 1 of 2)

Organism: Arabidopsis thaliana
Source: AGRIS AtRegNet

DAP-seq targets, PMID 27203113 (4071):
AT1G58110, G3Pp1, AT3G56277, SNRK2.3, AT1G50110, AT1G12290, AT1G70180, TIM44-1, AT2G39980, AT5G64552, AT3G10210, AT3G42190, AT5G12323, CYP704A1, ATSPS4F, VATG3, GAPC2, NRPA2, FMO GS-OX1, AT3G63240, AT4G07662, AT5G54064, AT2G41745, TBL4, PK1B,
AT3G48710, AT1G76920, AT3G46387, AT4G33870, ATL63, RHD1, AT5G22090, AT2G44000, AT5G48130, UVH3, SPD1, AT3G24715, HLS1, AT1G48550, AT1G78800, AT2G19572, AT3G28430, AT5G39000, ATCS, AHL20, AT1G71520, AT5G56730, scpl30, AT2G43110, WRKY53,
AT1G25550, SCL5, AT4G06674, AT5G64160, ATERDJ3A, MIR156c, AT5G19420, AT5G26286, AT1G49260, AT2G15800, AT1G60320, DDF1, AT2G32750, PIN7, CHX18, AT4G08340, AT5G32690, AtMT4b, NAC100, AT5G28940, AT5G62730, BIM3, EDR1, GSO1, AT5G01610,
CLE10, AT4G00750, AT3G49550, AT5G11960, SQD2, ILL1, PLC1, AT4G32700, ILR3, GDU5, AT5G55570, AT1G16020, AT2G01600, AT2G41790, PFK5, CDI, AT1G60060, OTP82, AT5G42053, AT1G72390, NAC011, AT1G55265, AT5G16590, AT3G17750, AT3G12640,
ABCA9, AT3G05152, AGL79, AT5G41380, AT1G17400, RALFL13, AT1G21323, PLDP1, AT2G10420, AT1G27860, AT2G28570, AT3G25485, AT3G61670, MAPKKK5, AT5G59740, BZIP53, AT2G17500, AT5G24200, AT5G24970, AT1G51130, MIR399e, AT1G76020, CIPK18, EIF3C, AT1G19000,
AT1G31490, AT2G22180, AT5G09443, EML1, CYCT1;4, AT4G33145, PERK7, CKX2, KAC2, B ALPHA, PAH1, SPPL2, SLD1, LOG4, AT4G13120, AT3G08490, AT5G49690, AT5G22840, NAC076, AT2G36730, PAP6, AT4G14743, AT5G49320, SNRK2.4, AT3G53590,
EDA30, AT4G23460, AT1G20735, AT3G29638, AT2G40270, AT1G33850, AT1G11710, AT1G30470, AT5G16200, AT5G67150, TPPH, AGO5, AT3G07090, AT4G35910, AT3G52470, HBP5, AT3G24680, HCF107, GGH2, TPR2, CKL6, HEN2, AT3G07150, AT4G03120, YSL8,
AT1G79060, NHX2, FHL, AT5G06030, AT1G50100, AT4G00305, PNG1, AT4G30800, ABCC13, AT5G06670, AT3G43990, CYP86B1, AT5G02450, MOS11, AT5G23910, AT5G44080, AT3G32040, sks5, EMB3131, AT3G31930, SQS1, ATG8H, AT2G22660, UCNL, AT4G07862,
XID, AT2G01070, AT5G17270, AT5G64735, AT4G22030, AT2G31018, MEE3, AT1G20110, sks10, FRUCT5, AT2G21930, AT2G25970, AT4G08530, AT2G33170, IPS1, AT5G37070, AT5G56560, AT5G52610, AT1G66553, AT2G11600, SKU5, ABA4, PATL2, NPY3, CYP89A3,
AT5G61470, AT2G37730, ECT1, AT1G76580, AT3G29520, GDU7, AT5G13920, XTH7, ERD5, PAP1, AT3G01572, ABCC5, ZPR3, RIC10, SIGE, AT1G01150, AT1G66235, AT2G22030, AT3G44760, AT1G78830, AT5G18250, ASPGB1, AT1G69252, LUL2, UMAMIT30,
AT5G16230, AT4G15040, ROT3, PYL1, AT4G08875, CRK6, UGT76D1, ATSAC1, AT4G03020, AT2G28780, AT2G37660, BGLU41, AT5G42840, AT2G05082, BZO2H1, AT1G72540, AT4G34400, AT5G27603, AT1G20790, AT5G02970, POLGAMMA2, AT3G61980, AT2G36970, PPH, NRAMP5,
AT1G54120, AT4G38070, MSS3, MIOX4, AT4G38050, CDKC2, AT2G20230, AT2G05801, AT1G58460, AT5G52580, AT1G34040, RR16, PLL3, AT3G27950, FAF3, AT3G45090, ZKT, AT4G37175, WRKY61, AT3G50710, CPK27, HHP3, SHP1, AT5G14710, TRM4,
AT3G49800, AT1G05170, CHLM, PAL3, bZIP2, AT5G46310, AT5G49990, HHP4, AT3G44093, AT3G52302, AT3G10195, AT4G37850, AT5G12400, AT5G03400, UBP7, AT3G51120, AT4G22610, FC1, SIS3, AT5G03580, MAP18, AGT3, AT3G24420, CERK1, AT4G27900,
OCT1, AT1G69170, AT3G49900, AT2G32240, AT5G14450, AT1G68250, AT3G03560, AT1G43997, AT5G60700, AT5G58880, AT5G40300, AT4G16146, ACR8, AT2G36780, AT2G11891, scpl35, AT5G37570, AT1G70400, GATA1, AT5G44973, AT3G17120, IMPA-2, AT3G46360, AT1G26762, AT3G20980,
TPX1, AT1G36095, OLI2, AT1G49460, AT5G06865, XTH28, AT4G35750, AT1G63870, AT2G05690, AT5G61670, AT5G27845, AT1G35640, AT1G54950, RSL2, MGD2, AT1G63490, MYB31, CLE26, AT2G17660, AT5G49900, CYCP3;2, RBL2, ABCB7, SPO11-2, AT5G17795,
AT2G15860, ABCG14, AT3G04500, TT2, ARP6, ACR4, AT1G76240, AT5G61620, SBH1, AT5G11242, iPGAM1, AGL80, TUF, AT5G56960, LYK4, AT1G17830, AT1G55770, AT1G02070, AT1G55928, AT2G13190, AT5G54720, AT4G09920, AT1G71700, AT3G13430, AT5G46170,
AT3G26530, AT2G41233, AT1G31990, TUB9, CYP705A3, AT5G33420, AT3G05500, AT2G41120, AT5G66560, AT1G09520, FUT4, AT5G04030, RGE1, ABF2, MIF3, AT5G07760, RCI2A, LTI78, AT5G24060, MAPKKK16, AT1G80520, AT1G68670, AT1G09980, POP4, AT5G10455,
AT4G36550, FAD2, AT5G28200, FBA8, AT3G51930, ABCG33, AT5G52940, VPS35C, AT4G33900, AT5G39785, AT5G46871, SBP1, AT2G19400, AT5G28900, PFA-DSP4, RAV1, AT1G14910, AT2G26690, AT1G61300, PAKRP1, AT5G40150, SYP31, AT3G15110, AT5G37710, WSIP2,
AT4G23390, AT3G06620, AT3G55520, DPL1, AT3G28650, AT5G65240, AT1G75900, AT1G32700, ARF17, LOG1, UGP1, CDF1, ALY1, AT5G57210, AT4G09860, AT1G10580, AT2G04120, AT1G72740, EMB2799, AT1G17147, NRT2.3, AT1G45120, MLO11, AT5G40910, AT2G45600,
RR22, AT3G21670, HR1, AT5G46680, AT2G46375, CEN2, CKI1, FLS1, AT3G01740, AT1G28570, AT1G47765, AT2G43730, AT5G34833, SHA1, AT5G42500, NAC019, DOT4, VAM3, NRPB8B, AT1G26773, AT3G45230, ABCC1, AT3G58220, AT3G03360, AT1G32710,
AT2G23700, UNG, AT5G52530, ATM1, AT5G35290, AT2G26780, AT3G23245, AT1G44835, HB22, AT5G10320, NIP4;2, MRU1, AT3G25790, SWEET2, CAF2, CYP71B4, AT5G37474, HB26, AT1G09280, PAP13, OEP16-1, AT5G56061, PAF1, AT1G59453, AT4G19500,
AT5G55790, KINESIN-12B, ARG1, AT1G66210, AT2G45126, AT2G22370, AT3G32050, AGO6, AT1G76640, AT5G33392, CHX17, AT2G22790, AT4G23364, AT3G17410, AT1G67050, AT1G58280, AT3G13680, AT1G63170, AT4G00585, EMB3108, AT3G63320, GolS1, AT4G02055, MAP70-1, MLP31,
AT4G14368, AT5G12940, CKL13, AT5G44568, PYL10, CRT3, AT3G07260, AT3G03456, HDG11, RBL5, AT5G54950, AT2G01900, AT1G08440, AT2G20605, AT5G09630, AT5G35753, AT5MAT, AT4G03680, AT3G58900, AT4G30970, STP6, AT5G41614, AT5G55050, AT5G51730, NF-YA3,
AT5G18550, IBM1, AT1G55700, AT3G14560, AT5G09800, ATG18B, RR2, AT2G37435, Cand1, AT1G09910, ATSTE24, MUR4, AT3G44205, AT3G59650, PHO1;H1, AT1G59725, CYP735A2, AT1G48740, XERICO, GR, NIP1;2, AT3G28440, AT5G37442, AT4G18320, AT1G11020,
XTH17, AT4G07806, SLP3, UBQ7, SPX1, AT1G47320, JAX1, AT3G15980, AT1G17970, AT1G48650, AT3G46904, UMAMIT17, MIR399a, HB21, FAF4, TTL1, LGT9, MTM2, AT3G25510, AT3G01961, AT5G59050, AT1G53163, Tudor2, CYP71B35, AT2G05812,
PPC2, AT2G15260, AT3G10820, CYP51G1, AT1G70550, AT1G68570, AT5G18610, AT5G39240, AT5G49665, AT5G45240, AT1G61410, RAN3, AT1G18420, AT3G09380, AT5G63130, AT1G23670, AT1G35461, AT1G69828, PARC6, AT5G18490, AT5G18320, GDU6, CHR4, AT5G40270, AT1G64295,
ABCI9, AT5G52882, AT5G67140, AT5G42825, ATPC1, AT1G26390, MIR169n, EXPA8, AT1G69340, ABCG1, AT2G03490, AT4G16470, DMS11, NIT1, AT2G44340, AT3G57420, AT5G38710, AT4G06700, AT3G07720, NP2, FRO1, SIP2, AT3G22980, AT3G53440, SC35,
AT5G57290, EDL2, AT3G46950, CDT1B, HK2, PUM7, OXS2, AT4G03710, AT4G27850, AT2G18240, AT1G52460, AT2G05720, UBC10, TIP1;3, AT2G20480, SUVH1, RAB28, AT3G13600, AT3G56130, AT4G29690, AT1G31772, GYRB2, MYB25, XTH26, BZIP28,
AT3G44805, AT5G20790, UMAMIT33, NET3C, AT1G43725, AT1G14930, GLP9, FBA5, AT5G26617, RLP16, AT2G17210, AT3G29618, NIP2;1, AT2G06840, AT3G03790, AT5G45950, ZIM, CRD1, AT4G05160, AT2G39360, ABCG42, AT5G20447, AGL8, CAD1, AT2G41710,
AT1G75590, AT4G08710, AT2G23950, RAX2, AT3G42182, RK2, NF-YA7, RSW10, AT2G24750, FAR1, AT3G57310, AT5G22600, AT1G48780, AT1G75000, AT5G47740, AT1G18910, AT2G09994, AT1G68770, AT5G19950, AT3G42680, TPK2, AT5G41510, TBL42, AT1G65230, bZIP5,
AT3G61300, AT3G23310, D6PKL2, ABCF1, EMB3114, BGLU43, AT4G13590, AT1G66900, AT1G68030, AT1G74453, PUB23, AT5G19840, AT5G17610, SKS2, AT3G20541, 2-Cys Prx B, AT2G13480, AT1G67600, AT3G47070, PHT3;2, RUL1, AT1G43415, AT3G45770, AT1G61740, DEG7,
HTA7, NAC061, UBC33, AT3G21371, SCRL4, TINY2, GPT2, AT5G58900, GolS2, ATCAD4, FMO, AT1G66130, QUA1, ATPC2, NRT1.5, MYB55, AT4G02320, AT5G15070, AT2G42885, AT4G18940, scpl36, AT5G25580, NPH3, AT3G27860, AT5G60580,
CVP2, AT2G40500, AT4G26820, SCAMP3, PRA7, AT1G15680, BASS2, AT1G56520, AT5G27280, AT5G64480, AT3G07660, AT2G14520, HD2B, AT4G25250, AT2G25697, AT2G02590, AT1G76360, AT4G25620, ATL15, AT2G20590, BRCA1, CUL4, AT5G27345, AT1G21560, AT2G16050,
AT4G30240, TLP10, AT4G27220, SCPL51, IDD12, AT3G49610, ABCF4, AT1G36200, BUB3.1, AT2G12408, AT1G57720, CALS5, TOC1, AT5G05140, Hop1, AT5G66817, PIN1AT, CIPK20, AGL92, ROPGEF2, AT5G28210, HPT1, AT3G02690, RPT2, AT2G17170,
CYP71B25, NRT1.7, PUM11, ACO2, AT3G49725, AT1G19900, AT1G42698, AT3G25400, AT1G14710, AT3G59630, AT5G34930, AT2G34620, AT2G04750, AT3G18720, SIM, NRPB4, AT4G38900, AT1G05710, AT2G38600, SPX3, PPT1, AT5G64230, APT4, HMT3, AT2G46490,
AT5G48530, LBD32, PAP5, AT2G24240, AT4G01210, AT1G43675, AT3G29783, ENODL16, JAG, AT5G64420, AT4G08050, AT4G01340, PGR5-LIKE A, AT3G58110, AT2G40530, AT2G24580, SRO1, AT1G09550, ORP2B, AT3G06125, RALFL19, TLP6, AT3G05540, AT1G72800, CCC1,
AT2G06410, AT1G52800, AT4G33550, APL1, AT2G23985, AT2G45540, RCA, AAE15, ARR4, AT5G44820, AT3G32305, WPP1, AT3G47940, AT1G20970, AT1G45231, AT1G19260, BGLU24, HO4, AT1G72140, AT5G16420, AT1G28640, AT2G38365, PAP14, TRFL2, AT1G63820,
AT4G23580, MPK6, ARF8, PNP-A, SNRK2-8, SEC8, AT1G57700, AT5G07215, AT3G01710, AT5G28821, AT2G03920, AT4G13580, AGC2-1, DNF, AT2G04770, AT5G26850, AT3G06200, AT5G54090, CNGC7, AT2G32280, AT2G05540, AT5G53420, AT5G39030, AT2G34280, AT2G20495,
AT2G11852, XBAT35, AT3G16780, scpl29, AT1G33415, AT2G01560, IAA18, XIB, P5CS1, AT2G29790, UREG, AT2G45870, AT4G09300, AT5G06890, AT4G23620, AT2G41950, AT2G05530, FLA10, AT2G15250, UGE5, AT5G63680, AT1G06830, AT5G59850, AT3G47342, AT4G10060,
NPY2, VPS28-1, AT5G16336, AT5G17250, AT4G00270, AT4G33080, NFU1, AT3G11180, AT1G78260, AT4G18900, AT4G08878, FACT, AHA10, AT2G36690, AT1G53620, FP3, AT5G61110, XBCP3, FAD6, NAP1;2, AT5G25930, AT1G13750, WRKY3, AT2G25550, AT1G21738,
JMJD5, PAP25, ABCA4, LRS1, WOX1, ABI2, PEPKR2, AT1G67430, IDD11, AT5G10770, AT5G56570, AT5G41730, AT1G60130, AT1G43781, ARO2, RHS13, DEK1, UBQ1, MIR399d, PFD3, AT5G24750, AT4G36850, AT5G48550, AT3G03440, AT4G14226,
AT5G47380, AT5G02180, AT2G34030, CTF7, AT1G05080, AT1G30890, LTP6, AT1G77030, AT5G28500, AT5G56380, CPK30, AT2G40050, AT3G19970, LSU2, AT5G45640, NRT2.4, AT2G19160, PHT1;9, AT3G30160, AT4G00880, DGK7, AT1G19560, ATK4, NMT1, AT2G29670,
AT4G13611, SEC14, AT3G50130, ECH2, IAA7, TPS12, CHR5, AT3G08650, MIR158b, AT5G14850, AT1G24148, AT3G12020, AT1G34200, FBA2, WRKY58, SRC2, AT4G36140, AT3G62010, AT5G44690, AT5G54165, CLC2, AT2G16895, MYC4, AT4G23440, AT3G44510,
AT4G03100, AT2G01275, AT5G52055, HS1, AT4G14490, AT5G46460, FUG1, AT4G03376, AT1G26640, AT2G13490, VTC4, AT3G62422, NTT1, AT1G51172, TET2, AT4G38280, AT4G33840, AT2G30530, FES1, AT5G20700, DIC3, AT3G42545, MT2B, AT1G13810, AT3G05425,
UBP1, AT4G03976, AT5G64710, AT5G56200, AT3G63400, TOPP6, AT3G51020, AT2G07042, AT4G32480, LBD14, AT5G59700, LHCA4, NET3A, AT2G10250, AT2G28660, GAD2, AT3G15080, AT1G33290, AT4G32475, AT5G09720, AT2G15870, ZFP2, AT1G74510, AT1G36272, AT1G12672,
PCR11, CAT8, AT3G04210, AT5G62900, AT2G04200, CNGC12, AT5G64550, LOX4, SBT4.13, MMZ2, NPC6, AT3G43900, AT1G34046, NIP4;1, AT5G09445, GH9B12, AT4G21880, ATHM3, AT3G06310, AT4G33625, AT4G10400, AKINBETA1, AT5G27800, AT3G27870, UGT85A3,
AT5G59270, GRXS13, TMM, SAG12, RHS8, AT1G50190, SDR2, AT5G54750, PHV, RECA2, AT1G48570, AT3G22968, AT4G29390, CDKB2;2, AT4G32060, AT1G25390, AT4G29100, AT3G44262, DOT2, AT1G48660, AT1G49990, AT4G17483, SLP2, PUX5, AT4G13030,
YCF37, AT1G75210, AT1G79570, AT4G00500, AT1G47530, GATL3, AT4G06676, AT3G54802, LOG7, AT2G37840, ABI1, AT5G33410, AT5G55870, AT4G05310, AT1G20657, AT3G23390, PDIL1-5, LACS9, AT5G28405, AT5G02370, AT4G18950, AT5G49525, SPP2, AT4G07770, AT3G18210,
AT1G27090, NRAMP2, AT5G27370, AT2G33420, MIR156e, AT1G63010, AT1G63470, PLDEPSILON, PAH2, AT5G52690, AT4G11340, AT3G50030, AT1G33110, AT3G42400, ROXY2, AT3G21410, SHR, AT3G42186, HBP1, LOX1, AT5G28050, FAF1, ERF13, BAS1, STP1,
HIT1, VPS25, AT1G28591, PHT1;8, AT4G17800, WNK2, CAF1b, AT5G44170, AT1G60230, GLIP5, UGT73D1, AT4G33180, AT5G03775, AT1G12330, AT1G16760, MET1, LPLAT2, AT2G30540, AT1G29000, PSAH-1, GAD5, AT4G13400, AT1G56090, GDPD5, AT5G57790,
AT5G61970, AT1G61850, HDA15, AT3G28865, AT1G55340, AT4G13970, NADP-ME1, AT4G33490, AT4G04745, XBAT31, AT4G02940, AT2G43261, AIF1, AT3G24860, AT1G36070, MC5, AT2G43500, AT5G19095, AT1G09640, UGT72E2, FAD3, AT2G15440, AT4G18380, AT1G33740, ACS10,
AT3G04050, AT3G26550, AT5G23700, AT4G33890, CNGC8, AT4G06530, COBL7, NdhT, AT4G33150, AT3G16600, CLE2, AT2G44430, AT2G45910, AT4G15953, AT1G03390, AT3G50680, AT2G36570, RIPK, MEE51, AT2G16960, AT5G02070, c-NAD-MDH1, BRG3, EMB3101, AT2G07570,
PEN3, AT3G09680, HEMA1, DGD2, AT1G54650, AT4G07790, AT5G53380, AT1G54575, AT3G21810, AT1G30600, AT1G07760, AT5G37430, AT2G26940, AT2G39640, AT5G49850, AT2G39490, WRKY18, AT5G28980, LPPepsilon2, AT4G11350, AT1G64870, TPC1, AT1G42090, AT2G12780, AT4G17440,
AT5G08430, NDA2, CAM7, AT2G33710, AT5G27010, AT2G18090, PLDALPHA3, AT2G22120, AT1G72890, AT2G37400, AT3G08030, FRS7, AT4G17420, GLN1;4, AT3G04760, AT1G32360, NUDT9, AT3G21790, ASY2, AT1G11360, AT3G49400, AT5G14900, SIP1, AT2G10530, FRO2,
CLC-C, ENP, AT3G49320, AT5G09225, AT1G18170, AT3G42837, AT3G16432, AT1G53210, AT3G33103, AT1G23110, SAR1, AT1G41855, AT5G02890, AT3G51670, AT5G51580, AT4G16630, ACA1, CPL1, SUVH2, GPAT5, AT4G16563, CYP79C1, AT3G46384, SDG40, PAB1,
CAX2, PFA-DSP1, CID4, AT4G02840, MCC1, AT3G23370, AT3G27540, AT2G09795, MOS14, MIR165a, EDA9, AT1G43883, SAT32, AT3G15120, ARF10, AT3G49140, MYB119, AT1G36490, PHT1;4, MEF8, AT2G25480, AT5G16450, AT1G54923, SRF3, AT5G28580,
AT4G18530, CYP704A2, AT5G28622, OPT1, AT2G04460, ABCA3, CPK21, MAPKKK9, MAN1, AT2G20050, AT3G06590, PMAT2, AT1G12855, AT2G45060, AT2G05500, AT1G65481, AT2G44060, AT2G27130, MIR397a, VPS35A, XTH30, AT2G21340, ALDH11A3, AT5G03995, AT2G01160,
AT3G27884, PGAZAT, AT5G66810, POP2, AT3G57720, AT3G26140, PUX2, AT1G25370, AT2G24830, HCA2, CB5-C, AT2G17140, AT2G23230, NAI1, MRH1, AT2G12400, GolS3, AT3G21215, PHT1;1, AT4G34630, AT1G35990, GAUT7, AT5G47490, TBL2, AT1G32780,
ZW2, ML5, AT3G52003, AT4G32620, RPS5B, AT4G26940, AT5G51780, PRL, TAFII15, CLV1, AT1G26200, HMGB3, CRF8, ABCC14, PLC2, AT2G29510, PPa4, AT3G25719, AT3G24850, AT4G01140, Cpn60alpha2, AT4G01580, RTM3, RAP2.4, AT3G47240,
FT, AT2G32050, CARB, MAPKKK6, AT3G57580, AT4G29090, GATA5, AT1G37113, CYP705A18, PUB8, AT1G23140, AT1G61620, AT3G62370, CLE27, AT5G09890, AT5G51150, AT4G37130, AT5G10700, AT2G24330, AT5G17740, PLA2-BETA, AT2G16680, AT2G18670, AT1G20540, HDA18,
AT1G73580, ATSYTF, AT1G19200, AT2G42490, AT5G37740, AT5G48270, AUX1, MVD1, AT3G06600, AT5G11090, AT4G08490, AT3G30803, STL2P, MIR778, AT3G25630, AT2G22460, G6PD2, AT2G47500, AT1G16680, ATG8B, CRSH, AT3G48980, RLF, AAC2, ACS6,
AT5G47430, KEG, LGT8, MES3, AT2G38090, BGLU19, AtkdsA1, AT2G22760, APY1, AT3G52050, AT3G25750, AT1G32980, AT4G25040, HA2, GDPD2, SDE3, AT2G46940, HVA22F, AT1G17545, AT2G39620, AT4G13500, AT2G28920, AT3G58480, AT4G19160, AT5G49640,
AT2G13290, AT5G08520, AT4G31240, AT4G39810, CIPK9, FAAH, AT3G43110, AT1G67570, NAC2, HCHIB, AT2G25690, AT4G19112, KU70, AT3G46160, AT3G54190, RAP2.2, AT2G34540, AT1G29360, AT1G44875, AT5G46900, AT5G35780, AT4G07600, AT1G31710, YUC3, AT3G28850,
ATL8, AT1G77570, AT1G32460, ABCC4, AT5G37760, AT5G61510, AT5G25840, EXGT-A3, SRG3, EMB1075, VHP2;2, AT1G43030, COL1, AT1G29470, AT3G01472, AT2G15010, AT3G53560, AT1G55152, AT1G80930, AT5G05400, EBF2, AT4G32765, AGL71, AT5G54580, CNBT1,
LCR15, AT1G74750, SPL, AT4G18692, BAG1, AT1G49230, AT4G04760, AT5G61390, AT2G32350, AT1G31540, AT4G13760, AT3G58420, AT3G04820, ABCA5, AT1G15120, AT3G49420, AT3G49307, AT5G09570, AT5G41685, AT1G19410, AT5G18910, LTPG2, AT3G57250, PHO1, RABG3c,
GPX2, CYP718, AT2G17190, GATA14, RR24, AT4G12290, XLG2, AT3G26730, AT3G07400, AT2G44970, AT5G38180, AT2G27980, NUC, ATM, AT4G19970, AT5G04235, AT5G66820, AT4G36090, PLAT1, AT3G16220, AT1G48580, AT1G30320, CAX6, AT3G55020, AT5G65660,
CRK38, PMEI5, ALDH5F1, AT5G11940, AT3G56760, AT5G37130, AT3G28570, RAP2.7, HST, RTM1, AT3G52920, AT2G25770, AT2G28970, PIT1, AT2G01554, COBL11, AT3G53065, UGT87A2, AT2G46787, DAR6, GB2, RAD52-2, AT1G13200, AT5G43420, AT3G13820,
VPS26B, AT3G33058, AT3G04525, IPT1, VAMP713, TOM3, AT2G19650, ADH1, AT1G03022, AT5G53240, AFH14, AT5G09345, HB23, AT1G78095, AT3G60260, CYP79F2, AT1G64820, AT5G16610, AT4G01328, AT3G13980, AT1G22670, AT5G24350, AT1G07940, XTH14, AT2G28140,
AT3G27965, HMA3, AT3G03150, GSTF3, AT2G17556, TMT2, PAL1, AT2G25780, GAF1, KCS12, AT3G62350, PAB7, HB-1, AT4G05584, AT1G69510, AT2G37890, AT3G25795, AT2G30150, AT4G25150, AT3G52535, AT2G33051, AT5G11080, AT5G44320, GPDHC1, AT3G17155,
BIP2, AT5G47050, THO7, AT2G13830, FMN/FHY, BLH4, SPY, EMB2296, AT5G57830, AT1G33120, AT1G65120, AAP8, AT3G28155, AT5G53500, AT5G13070, NIA2, AT5G31302, AT5G50423, AT5G59540, RPS6, AT2G05730, AT4G13160, ENT6, AT3G18860, AT1G12930,
AT5G42410, CKX3, NUDX26, AT1G73850, SUFE2, AT1G60010, UMAMIT14, AT1G04340, ARF1, AT1G57765, AT1G54020, PHO2, SMT1, AT1G22100, AT3G52830, AT4G02800, MIR867, WAG2, UMAMIT26, AT3G44175, SPDS2, AT2G45135, AT1G62870, NAC062, AT4G37180,
YUC2, AT2G40925, MEA, AT2G33260, AT5G22860, AT3G60490, AT1G58235, AT4G39110, AT3G60245, AT4G08692, AT5G04320, AT5G25280, PUB12, AT4G19110, GLR3.5, AGP18, PPC1, AT3G05470, CHX6A, AT5G60720, AT4G08868, AT1G45243, PERK11, AT2G07150, AT2G14840,
AT5G63440, PIN1, CYP72A9, TCP11, AT2G35070, AT3G56590, TAS1B, PLDGAMMA1, SWEET3, QUA3, AT2G23780, ENODL22, RDR2, EIF4B1, CML23, APRR6, AT1G33102, ABCC10, AT2G24690, HAC5, AT2G06500, AT2G19390, AT5G46040, PRPL28, AGP5,
MIR2111a, J8, AT4G18340, AT5G54760, SQD1, AT1G10588, AT4G02180, EMB1674, AT3G63095, AT1G20380, AT4G06498, SUS5, AT3G10930, HB5, LACS4, AT1G08165, AT3G48550, AT1G67250, GGT1, AT5G08460, AT3G28315, AT2G34810, AT1G70030, MENG, AT3G03870,
AT5G44060, HMGB2, AT5G53570, AT1G43763, AT4G12200, LON2, AT1G03320, AT5G63190, AT1G52780, QQS, AT5G04680, AT1G14390, AT4G26540, AT2G15850, SLO1, KAT2, MYA1, EDA25, AT4G37950, AT3G43320, AT3G16590, AVP1, SWEET10, AT2G34020, CAT3,
AT2G38820, PLL5, CXE16, AT2G01023, AT4G18670, AT5G41401, AT5G20670, AT4G15050, PPa3, AT1G58007, HB16, G3Pp3, AT1G01073, AT5G18630, APG1, PPCK2, AT4G02200, AT1G19400, MYB64, AT1G62420, AT5G38197, MAKR5, PRK, WIH2, S6K2,
AT3G53010, AT3G29185, SCL8, GALS3, AT4G20006, ARF11, GLP10, AT4G28830, AT1G65170, AT1G48860, AT5G58660, AT5G36190, PAB6, RAPTOR1, AT1G19680, GAUT4, PS2, ACL, AT1G32970, PTAC3, PAP28, AT4G24300, CAX3, MIR395c, FH,
PUM8, AT3G22750, NAKR2, PELPK1, AT5G36930, AT2G25120, FKF1, AT5G16720, AT3G56275, AT5G21080, SEU, AT1G66060, AT3G49744, TIM, AT1G04300, AT1G25480, AT5G23370, AT1G15920, AT5G39890, AT5G33398, AT2G40460, AT3G58060, SBE2.1, AT3G49560, AT2G28330,
KAN2, RAN2, AT1G35120, AT3G28715, AT5G28937, CYP71A27, AT5G17340, AT2G23300, CYTC-2, MAPR3, AT2G31850, AT2G38920, CIPK3, SCL33, AT3G23870, KAK, AT1G51820, AT4G22960, AT3G48344, DXPS3, AT1G79120, AT4G21660, LBD10, AT1G63770, TGA3,
NOXY38, AT1G08005, AT1G05380, AT4G19750, LCR68, PAP17, AT1G17520, MFDX2, AT1G20670, RGXT3, AT5G48940, NPC4, AT5G09910, AT4G12530, AT1G70220, HAK5, AT5G07020, AT1G07930, AT5G28300, AT1G33910, EMB140, CYT1, OXP1, AT2G45500, ASL5,
RLP7, AT4G31880, AAPT2, SCRL3, AT1G56385, MIR167a, MYB73, AT4G30940, AT2G29880, AT2G30700, AT4G36580, AT3G30213, AT5G46600, MIR172b, PHP, AT5G53410, AT5G06278, AT4G14905, CDSP32, AT3G10610, LCR56, AT2G36180, AT1G57670, NPR4, AT2G03470,
ERF1, LOG3, AT4G22790, AT1G14730, AT1G35920, AT1G74250, AT1G65342, AT4G33540, ftsh3, AT1G05660, APC2, AGL96, AT1G42420, BCAT-2, AT3G14120, GUN1, MAPKKK19, AT5G18525, HMG1, AT1G05370, AT1G30820, SULTR1;3, AT2G05518, TLP5, AT3G25430
